Set: phospholipid efflux
Species: Homo sapiens
Database: Harmonizome dataset GO Biological Process Annotations 2023
Description: The directed movement of a phospholipid out of a cell or organelle. (Gene Ontology, GO_0033700)
Link: http://amigo.geneontology.org/amigo/term/GO_0033700
Set type: biological process
Association: gene-biological process associations from curated gene annotations
Measurement: association by literature curation

Genes (12):
- ABCA1 (ATP binding cassette subfamily A member 1)
- ABCA12 (ATP binding cassette subfamily A member 12)
- ABCA7 (ATP binding cassette subfamily A member 7)
- ABCG1 (ATP binding cassette subfamily G member 1)
- APOA1 (apolipoprotein A1)
- APOA2 (apolipoprotein A2)
- APOA4 (apolipoprotein A4)
- APOA5 (apolipoprotein A5)
- APOC1 (apolipoprotein C1)
- APOC2 (apolipoprotein C2)
- APOC3 (apolipoprotein C3)
- APOE (apolipoprotein E)
